# thiocyanate peroxidase activity

Organism: Canis lupus familiaris
Source: Gene Ontology annotations
Aspect: molecular function
Evidence codes: IBA biological aspect of ancestor; IEA electronic annotation

Catalysis of the reaction: thiocyanate + H2O2 + H+ = hypothiocyanous acid + H2O.

Genes annotated directly (4):
- EPX (eosinophil peroxidase): enables, IEA
- LPO (lactoperoxidase): enables, IBA; IEA
- PXDN (peroxidasin): enables, IEA
- PXDNL (peroxidasin like): enables, IEA

Identifier: GO:0036393
Parent terms: is a peroxidase activity
